Organism: Drosophila melanogaster
Source: FlyBase gene groups

Members (9):
- CG5002 (uncharacterized protein)
- CG6125 (uncharacterized protein)
- CG6928 (uncharacterized protein)
- CG7912 (uncharacterized protein)
- CG9717 (uncharacterized protein)
- Esp (Epidermal stripes and patches)
- Prestin (prestin)
- CG9702 (uncharacterized protein)
- CG5404 (uncharacterized protein)

Gene group: Slc26 family of anion exchangers (SLC26)
Identifier: FBgg0000663
Parent terms: subgroup of Transmembrane carrier proteins (SLC)
